# Urolithiasis

Organism: Homo sapiens
Source: Harmonizome dataset DisGeNET Gene-Disease Associations
Set type: disease
Association: gene-disease associations curated from genetic association studies
Measurement: genetic association by data aggregation from genome-wide association and other genetic association studies

presence of calculi in any part of the urinary system (Mammalian Phenotype Ontology, MP_0005360)

Genes (65):
- RGS14 (regulator of G protein signaling 14)
- MINDY4 (MINDY lysine 48 deubiquitinase 4)
- AR (androgen receptor)
- ZNF410 (zinc finger protein 410)
- ATRNL1 (attractin like 1)
- HAVCR1 (hepatitis A virus cellular receptor 1)
- ZNF365 (zinc finger protein 365)
- DGKH (diacylglycerol kinase eta)
- NAT10 (N-acetyltransferase 10)
- SLC34A1 (solute carrier family 34 member 1)
- IL1A (interleukin 1 alpha)
- INSRR (insulin receptor related receptor)
- PTH (parathyroid hormone)
- LPO (lactoperoxidase)
- PKN1 (protein kinase N1)
- NQO1 (NAD(P)H quinone dehydrogenase 1)
- RAPGEF5 (Rap guanine nucleotide exchange factor 5)
- SPP1 (secreted phosphoprotein 1)
- KL (klotho)
- SLPI (secretory leukocyte peptidase inhibitor)
- IL1RN (interleukin 1 receptor antagonist)
- ARL5B (ARF like GTPase 5B)
- APRT (adenine phosphoribosyltransferase)
- BGLAP (bone gamma-carboxyglutamate protein)
- CCL27 (C-C motif chemokine ligand 27)
- CALCA (calcitonin related polypeptide alpha)
- NBAS (NBAS subunit of NRZ tethering complex)
- OGA (O-GlcNAcase)
- VDR (vitamin D receptor)
- CASR (calcium sensing receptor)
- CSTB (cystatin B)
- IL6 (interleukin 6)
- AGT (angiotensinogen)
- NAGLU (N-acetyl-alpha-glucosaminidase)
- ALB (albumin)
- GGCX (gamma-glutamyl carboxylase)
- GCKR (glucokinase regulator)
- CLDN14 (claudin 14)
- ALPP (alkaline phosphatase, placental)
- SOD1 (superoxide dismutase 1)
- SLC22A12 (solute carrier family 22 member 12)
- AGXT (alanine--glyoxylate aminotransferase)
- SLC3A1 (solute carrier family 3 member 1)
- UMOD (uromodulin)
- TRPV5 (transient receptor potential cation channel subfamily V member 5)
- IL1B (interleukin 1 beta)
- TFAP2B (transcription factor AP-2 beta)
- TERT (telomerase reverse transcriptase)
- SLC26A6 (solute carrier family 26 member 6)
- FTO (FTO alpha-ketoglutarate dependent dioxygenase)
- PDILT (protein disulfide isomerase like, testis expressed)
- EPB41L2 (erythrocyte membrane protein band 4.1 like 2)
- SLC26A1 (solute carrier family 26 member 1)
- AHSG (alpha 2-HS glycoprotein)
- CDH1 (cadherin 1)
- ASRGL1 (asparaginase and isoaspartyl peptidase 1)
- SCN7A (sodium voltage-gated channel alpha subunit 7)
- PDLIM3 (PDZ and LIM domain 3)
- BCAS3 (BCAS3 microtubule associated cell migration factor)
- GGTLC3 (gamma-glutamyltransferase light chain family member 3)
- GGT1 (gamma-glutamyltransferase 1)
- PON1 (paraoxonase 1)
- CALCR (calcitonin receptor)
- LCN2 (lipocalin 2)
- FBL (fibrillarin rRNA 2'-O-methyltransferase)

Link: https://www.disgenet.org/browser/0/1/0/C0451641
